Gene set: HEY1 human tf ARCHS4 coexpression
Species: Homo sapiens
Database: Enrichr library ARCHS4 TFs Coexp
Set type: genes whose expression correlates most with the named gene across public RNA-seq samples
Resource: http://amp.pharm.mssm.edu/archs4

Genes (299):
HMGN1, SCRN1, ID4, PCDHGC3, DSCAML1, RTL6, VIM, SIPA1L2, NUCKS1, FLT1, ADGRV1, SEPTIN8, DHFR, JAM2, ADCYAP1R1, SLC1A4, SYT11, MEGF8, SEZ6L, LHFPL3, HSPA1A, GPR37L1, LRIG1, GDF10, DTNA,
TRIB2, FOXC1, KAZN, ZIC1, DDR1, FEZ1, CDK2AP1, FJX1, CSNK1E, LIFR, MYEF2, SPAG9, HOXD11, LYPD1, ECSCR, MN1, KRT36, CTNND2, RHBDL3, SETBP1, QKI, IGFBP2, COL4A1, PCDHGB2, DYNC1LI2,
NTM, TRIM9, ATP9A, COL1A2, FYN, RND2, ADGRL4, RASL10A, DIPK2A, RNF40, CDC42EP4, DBN1, SOX8, CACNG4, GJA4, NCAM1, SLAIN1, RAP2A, SMIM13, AUTS2, EDNRB, FAM199X, GRIK4, DAAM2, GRIA1,
MARCKSL1, DENND2B, DTX4, FAM168B, IRS4, HMX1, GALNT13, NPAS3, KIF21A, FAM219A, ABAT, PTN, PTPRS, EN2, TSPAN3, TNPO2, ITSN1, SCD5, PSD2, RFX4, SHC2, NDRG2, SEPTIN3, ID3, DCLK1,
SALL1, ZNF853, RCN1, AFAP1L1, KCNJ10, MIR9-1HG, C14orf132, PCDHGB7, MMRN2, DLL4, BASP1, YWHAE, MMD2, PXDNL, PCDH10, SHC3, PEG10, SLC1A3, NLGN3, FAM168A, CORO2B, ATP1B2, TNIK, NES, RGMA,
PCDHGB6, KCNN3, CLIP2, HSP90AA1, APP, VASH1, JUN, TRIM67, BCAN, ARHGAP21, CDON, LRP4, MTSS2, OLFM2, LRRN1, TMEFF1, EPN2, ASTN1, FUBP3, TRIL, SPARC, POU3F3, TTYH1, RP6-24A23.6, DCLK2,
SOX2, ZNF703, SLIT2, CAMSAP2, APOLD1, TENM4, SNCAIP, GABBR1, HEY2, PLXNA2, PARP1, SPON1, CNN3, FGF11, POU3F2, WSCD1, TMEM65, AC104389.1, B3GAT1, PHYHIPL, IL17D, FZD3, SMOC1, GPM6B, NSG2,
BAALC, SIX2, OLIG2, DNAJB1, IRX1, EFNB2, MAPK8IP1, ESM1, PTPRZ1, BCL6B, TMEM100, CERS1, ZNF503, STOX2, FABP7, PLXNB3, CHL1, KLHL25, ITGB8, DIPK1C, DIRAS1, HMGCS1, GOLM1, MCHR1, TOP2A,
MEGF10, EBF4, CDH20, THRA, GPRC5B, PMP2, ELMOD1, ADGRB2, MAGED4B, SPARCL1, ROBO1, NLGN2, ADGRB3, TCF12, OLIG1, CKB, SOX9, CRYAB, GJA5, OR13E1P, COL20A1, PTPRA, HTATSF1, MRFAP1, AKT3,
FAM171A1, VANGL2, CADM4, SRGAP3, MAP4K4, CD93, SASH1, CANX, NACC2, ZDHHC22, TNR, MARCKS, MSX1, TCEAL9, KIF1B, OR2H2, ZCCHC24, BEX3, FAM181B, MAP2, B4GAT1, TUB, DZIP1, SULT1C4, PLS3,
HOXD13, NTN1, FGFR3, PFN2, RP3-403A15.5, DBX2, AMOT, PCDH12, PTPN11, PPP2CB, NTRK2, GPR17, SEMA5B, MPDZ, DACH1, VEGFA, CPNE2, YES1, ADCY8, NCAN, PNMA1, TTYH3, RCN2, NDFIP1, PARD3B,
TENM3, COLGALT2, NADK2, CDH2, TOMM20, ATP1A2, KCNIP3, FXYD6, TMEM178B, GFAP, SEPTIN2, LHFPL6, SDC3, DENND2A, KDR, COL4A2, ABI2, ADGRL3, FGFBP3, C1QL1, USP22, CSPG5, ARNT2, NRXN2
